# hsa-miR-3180-5p

Organism: Homo sapiens
Source: DIANA-TarBase v9

Targets supported by HITS-CLIP (18):
ABCB10 EEF1A2 CHRNA2 RUBCN LDHB FBXO46 TFDP1 DCP1A ENSG00000285854 CLPTM1 PTPRF LTBR SEC11A POP1 KMT2C KIF5B RALGPS1 SNRPB
